Organism: Homo sapiens
Source: Enrichr library lncHUB lncRNA Co-Expression
Set type: genes whose expression correlates most with the named gene across public RNA-seq samples
Resource: https://amp.pharm.mssm.edu/lnchub/

Genes (100):
SGK2 TFCP2L1 CLDN10 PRKN PDE1A SCNN1G UMOD CLCN5 RAP1GAP CDH16 TMEM61 USP2 SLC12A1 FXYD2 FXYD4 ESRRG THSD7A HSPA2 SLC14A2 UXS1 OVCH2 RANBP3L EGF SLC4A1 MRPS6
DNAJC11 BSND SLC9A3 CDKL1 ADGRF3 FECH DUSP9 OGDHL WNT9B SIM1 KCNJ1 NME7 CLDN19 AIF1L ATP1B1 SCNN1A AVPR2 TMEM207 CGNL1 PTPN3 AQP2 PRKAB1 VEPH1 PRKAA2 SCIN
CYS1 PAQR5 MAL BICDL1 TMEM213 PRDM16 EMX1 TMEM72 GABARAPL1 CYFIP2 CLCNKA ATP6V1A LRIT3 TSPAN33 AMFR CLDN8 DMAC2L SLC16A12 HSD11B2 SLC60A1 PPARGC1A SLC5A3 MFAP3L BMP6 ESRRB
DNASE1 SLC43A2 FAM131C ARHGAP24 CLCNKB PRR35 SMIM5 PFKFB3 HOXD8 SLC6A12 FXYD6-FXYD2 COL4A4 CASR ACSM3 NTN4 ACAT1 PTGER3 ATP5F1A PKHD1 COBLL1 HIBADH POU3F3 GRAMD1C PLCL1 PPP1R1A

Set: LINC02417
